Organism: Homo sapiens
Source: Harmonizome dataset CTD Gene-Disease Associations
Set type: disease
Association: gene-disease associations by manual literature curation
Measurement: association by literature curation

Genes (305):
PLAU, GSTT1, IL1B, TNF, CAT, CASP3, SOD1, MAPK1, CLU, MAPK3, ESR1, NOS2, GSTP1, CYP3A4, BCL2, NFKBIA, GGT1, JUN, FSHB, IL6, BAX, BCL2L1, TIMP3, CYCS, STAR,
ABCG2, EGR1, CTSB, TGFB1, RELA, BDNF, CREB1, GPX1, GSR, CCND1, TP53, NFKB1, CYP1A1, CYP11A1, CASP9, FOS, ODC1, NUDC, KLHL24, STAT3, CDH1, ALB, MAP2K2, BCL2L11, PTGS2,
AR, ID2, VEGFA, MAPK8, SOD2, PARP1, GSK3B, MYC, GADD45A, NR3C1, DHCR7, ICAM1, COL1A1, HSD3B1, NFE2L2, VIM, SLC3A2, CEBPB, CREBBP, FAS, PPARG, IL2, PAM, TNFSF10, HSPB1,
ITGB1, LHB, MAPK9, FN1, ACHE, HSP90B1, WT1, TYMP, CCND2, CYP1B1, UBC, GPT, IGF1R, RAPGEF2, CTNNB1, GPI, PER2, DNMT3A, NR1I2, PDCD4, CEBPA, DNAJB4, RAF1, ABCB1, ACO2,
ABCC2, MAP2K1, GSN, HES1, LSR, HSPA4, LRRFIP1, G6PD, SERPINE1, CTTN, GJA1, GOT1, RPS27, TUBA1B, RAB14, HMGB1, MCL1, MPO, PRDX2, HMOX1, CDK4, TH, AHR, HSPA1A, NPC2,
CALR, ACTA2, BID, IL4, CSNK1A1, P4HA1, CAPG, RBBP4, JAK2, NINJ1, TERT, GADD45B, BAG1, CFLAR, DNMT1, CCND3, IFNG, NFAT5, GPX3, NR2F2, SUMO2, RCHY1, PGR, SORD, CUTC,
CDKN1A, TFF1, MLF2, ETS2, IL10, ATM, CCL2, TIMP1, GATA6, CASP7, FOSL1, STK38L, MTF2, CYP2E1, CXCL12, TNFRSF10B, CST3, GFAP, DDX39B, ARPC4, PEX3, PECAM1, HSPA5, SOX9, CCNB1,
CTBP1, AKT2, DNMT3B, IGFBP3, PLPP3, LDHC, KIT, ANP32B, PLEKHO1, NQO1, ECH1, PNISR, INTS6, MR1, APP, PCNA, GCLC, MTCH2, N4BP2L2, ESR2, PTGES, KRT19, CCN2, PAFAH1B3, TPI1,
RAB5A, GAPDH, ADCY9, CYP26A1, NIPBL, PLAT, KLF9, E2F5, NDUFS3, TSHB, CKB, HDAC1, SF3B1, GPX7, PMS1, ORM1, ERCC1, CDC14B, ALDOA, XIAP, CDC42BPA, APEH, DDIT3, MSMO1, MACF1,
TRIM24, DDAH2, PAK2, CLTC, NOTCH1, TAF1D, HNRNPR, SYCP2, PHLDA1, RNPEP, FASN, H1-10, EEF1D, UBE2L3, LAMTOR5, F2R, FGFR1, EGFR, ALAS1, KLK3, NOP56, NCOA4, CYP17A1, SRSF3, PTPRO,
SULF1, THRB, PAXBP1, PLEKHJ1, PPAT, EGF, RBM39, SET, CCNA2, TCF7L2, TRAF4, GSTA2, RPL31, FZD1, MAPK11, PLCB4, PDGFRB, LGMN, GCLM, ST13, HMGCR, RPL7, GLI2, MIR18A, CDK2,
PLA2G4A, LDHA, RGS2, HTRA2, DLG1, TPP1, ATF3, MAPK14, CLCN3, PKM, IFITM3, APAF1, BCL10, CHMP1A, MIR19A, RARA, TTC3, TBC1D9B, KRT18, NT5DC2, EIF4G1, ILK, CEL, SLC7A11, BIRC2,
GH1, HPRT1, CXCL8, ID1, IER3

Set: Asthenozoospermia
loss or reduction of the mobility of the spermatozoa, frequently associated with infertility (Mammalian Phenotype Ontology, MP_0002675)
Link: http://ctdbase.org/detail.go?type=disease&acc=MESH:D053627
